Organism: Homo sapiens
Source: Harmonizome dataset PFOCR Pathway Figure Associations 2024
Set type: pathway
Association: protein-pathway associations extracted from figures in published literature
Measurement: association by literature curation

Genes (9):
- CDK4 (cyclin dependent kinase 4)
- CDK6 (cyclin dependent kinase 6)
- CDKN2A (cyclin dependent kinase inhibitor 2A)
- EGFR (epidermal growth factor receptor)
- MDM2 (MDM2 proto-oncogene)
- MTOR (mechanistic target of rapamycin kinase)
- NF1 (neurofibromin 1)
- PDGFRA (platelet derived growth factor receptor alpha)
- PTEN (phosphatase and tensin homolog)

Gene list: PMC11251740__F1
Clinically relevant dysregulated pathways in GBM (Pathway Figure Optical Character Recognition, )
Study: PMC11251740
Link: https://pfocr.wikipathways.org/figures/PMC11251740__F1.html
